# upper jaw epithelium

Organism: Mus musculus
Source: Alliance of Genome Resources curated wild-type expression
Aspect: anatomical structure

Genes expressed here (17):
- Wnt6 (WNT family member 6): (TS22, RNA in situ) PMID:21531785
- Smo (smoothened, frizzled class receptor): (TS22, immunohistochemistry) PMID:21859383
- Cdh1 (cadherin 1): (TS21, immunohistochemistry) PMID:28817352
- Trp63 (transformation related protein 63): (TS22, RNA in situ) PMID:21531785
- Pitx1 (paired-like homeodomain transcription factor 1): (TS22, RNA in situ) PMID:21531785
- Notch1 (notch 1): (TS22, RNA in situ) PMID:21531785
- Tfap2b (transcription factor AP-2 beta): (TS22, RNA in situ) PMID:33460639; (TS21, RNA in situ) PMID:33460639
- Wnt4 (WNT family member 4): (TS22, RNA in situ) PMID:21531785
- Sostdc1 (sclerostin domain containing 1): (TS21, RNA in situ) PMID:34796774; (TS22, RNA in situ) PMID:34796774
- Msx2 (msh homeobox 2): (TS22, RNA in situ) PMID:21531785
- Lrp4 (low density lipoprotein receptor-related protein 4): (TS22, RNA in situ) PMID:21531785
- Tfap2a (transcription factor AP-2, alpha): (TS21, RNA in situ) PMID:33460639; (TS22, RNA in situ) PMID:33460639
- Wnt11 (WNT family member 11): (TS22, RNA in situ) PMID:21531785
- Msx1 (msh homeobox 1): (TS23, RNA in situ) PMID:23055979
- Lrp6 (low density lipoprotein receptor-related protein 6): (TS22, RNA in situ) PMID:21531785
- Fgf9 (fibroblast growth factor 9): (TS22, RNA in situ) PMID:16123981
- Wnt10b (WNT family member 10B): (TS22, RNA in situ) PMID:21531785

Further genes annotated to more specific terms (66):
Alcam Aldh1a1 Amelx Bmp2 Bmp4 Bmp6 Bmpr1a Bmpr1b Cdkn1a Chrd Crabp2 Ctnnb1 Dact2 Dlx2 Dlx3 Dlx5 Dusp6 Edar Fbln1 Fgf4 Gas1 Gli2 Gnrh1 Grem1 Gtf2ird1
Hey1 Hey2 Hhip Irf6 Irx1 Itgb5 Jup Kctd1 Kit Lef1 Lfng Myc Nectin1 Nectin2 Nectin3 Nectin4 Nog Notch2 Pcdhga12 Pcna Pgk1 Pitx2 Ppp3ca Ppp3cb Ppp3r1
Prnp Ptch1 Ptch2 Reln Runx1 Shh Slc26a2 Slitrk6 Sost Sox2 Tbx1 Tgfb1 Tnfrsf19 Wnt10a Xbp1 Yeats4

Identifier: EMAPA:32862
Parent terms: is a jaw epithelium; part of upper jaw
Child terms with annotated genes: upper jaw tooth epithelium (71)
